GO term: TOR complex
Species: Saccharomyces cerevisiae S288C
Database: Gene Ontology annotations
Description: A protein complex that contains at least TOR (target of rapamycin) in complex with other signaling components. Mediates the phosphorylation and activation of downstream signaling components including PKB (AKT) or S6K.
Identifier: GO:0038201
Synonyms: target of rapamycin complex; TOR signaling complex
Parent terms: is a intracellular protein-containing complex
Child terms with annotated genes: TORC1 complex (5); TORC2 complex (7)
Aspect: cellular component
Evidence codes: IBA biological aspect of ancestor

Genes annotated directly (2):
- TOR1 (phosphatidylinositol kinase-related protein kinase TOR1): part of, IBA
- TOR2 (phosphatidylinositol kinase-related protein kinase TOR2): part of, IBA

Further genes annotated to more specific terms (8):
- AVO1 (Avo1p)
- TCO89 (Tco89p)
- TSC11 (TORC2 complex subunit TSC11)
- KOG1 (ubiquitin-binding TORC1 subunit KOG1)
- BIT2 (Bit2p)
- BIT61 (Bit61p)
- LST8 (TOR complex subunit LST8)
- AVO2 (Avo2p)
